GO term: oligosaccharide catabolic process
Species: Aspergillus nidulans FGSC A4
Database: Gene Ontology annotations
Description: The chemical reactions and pathways resulting in the breakdown of oligosaccharides, molecules with between two and (about) 20 monosaccharide residues connected by glycosidic linkages.
Identifier: GO:0009313
Synonyms: oligosaccharide breakdown; oligosaccharide catabolism; oligosaccharide degradation
Parent terms: is a oligosaccharide metabolic process; is a carbohydrate catabolic process
Child terms with annotated genes: disaccharide catabolic process (8)
Aspect: biological process
Evidence codes: IBA biological aspect of ancestor

Genes annotated directly (1):
- ams1 (alpha-mannosidase): involved in, IBA

Further genes annotated to more specific terms (8):
ANIA_03201, treA, ANIA_10420, ANIA_02463, ANIA_04843, ganB, ANIA_05012, treB
